Organism: Homo sapiens
Source: Harmonizome dataset Roadmap Epigenomics Histone Modification Site Profiles (part 1 of 2)
Set type: histone modification site profile
Association: gene-histone modification site profile associations by modification of histone near gene in cell or tissue
Measurement: histone DNA-binding by ChIP-seq

Genes (3443):
USP13, DLGAP5, LOC100505715, HROB, SIX6, SHISA3, LOC100240735, DYNLT2B, BIRC5, LOC730101, LOXL2, IFT20, PPP1R13B, SNORA84, EPHA3, MSRB1, SNORD30, ZNF781, CD68, CENPN, DHX30, MYO1B, SPIDR, TIGD3, HOXC8,
SLC26A6, POLR1E, CTTN, SLC30A6, CPE, ZNF610, CREG2, CFAP57, WHAMMP2, OVOL1, TOP1MT, SNAI2, HTR7P1, STX4, TOR4A, SKP2, FAM131A, BCL11A, TRIO, ZNF674, RAB9B, FAF1, PPFIA2, BBOF1, ERCC6,
CBY1, RTN1, CCDC86, ABCB6, ABLIM2, BST2, PMEL, PHF24, TEC, PCDH7, ZNF500, GGT7, TCF24, CYP1B1, OAF, TESMIN, ARL9, CSTB, NANOS1, ZNF513, RPL36A, TOE1, MAP4K2, CHCHD4, CPNE9,
FAM229B, FAM161B, SPATC1L, C2orf15, TTC8, MOSPD2, ABT1, GTF3C4, WWC2-AS2, ZNF519, UBE2Q2P1, RAP1GAP, LOC100507250, YIPF1, OXLD1, HOXD13, ATG12, CTNNAL1, LOC151174, HAR1A, DNAL1, UCK2, SORD, ZNF702P, LOC728024,
CMTM4, EFL1, ISCA2, DOCK5, MYRF, ZNF521, PTRHD1, CACNB4, PLPP5, ST6GALNAC1, CCDC169-SOHLH2, GIMAP7, CSRP2, SUV39H1, TMEM120B, DCTN2, MAPK11, SHC3, KCNJ4, ZNF554, VIPAS39, SUV39H2, EREG, ZNF571, SCAMP5,
INTU, TTC23L, HLA-H, MOSPD1, LOC100499484, OGFOD1, CYP24A1, LOC645166, ELMOD1, AIRIM, PLN, FBRS, AFDN-DT, MYOM3, NPHP1, LAMA5, RASGEF1A, ETV5, SNTA1, HSPA2, C1orf115, SNX32, VGLL2, PLK1, TLR1,
CCKBR, RPUSD4, FRMD6-AS1, NID2, CFAP263, IFT88, ARHGEF40, LIN52, CCDC124, SEPTIN7P2, ZFP64, SUGP2, ESR2, CENPQ, DDIT3, ADISSP, P2RX5-TAX1BP3, ELOF1, EFCAB12, SEPTIN10, TNFSF13B, HAPLN3, RAB35, ADAM22, CCDC181,
CMPK2, PEPD, SNX15, ELAPOR2, COL13A1, WDR86, FAM110C, ATP5ME, KLRG2, GUSBP5, SYMPK, EEPD1, FLYWCH2, DLST, CCDC13, SMIM20, CASC15, BTN1A1, THYN1, ZNF256, TEF, MTHFSD, NIF3L1, EMC1, FBXO25,
AIDA, RAD54L2, JPH1, LHFPL6, EPGN, TBR1, GFRA2, CCDC137, SOWAHD, SEC24A, IGFBP5, SNORA17B, BCAR3, ARMC3, METTL4, MIR128-1, YIPF3, MIR320A, FOSL1, SOWAHB, GMPPA, B4GALNT4, STPG2, NEURL3, FLCN,
ANKRD29, B3GALT6, AK7, COL5A2, DDIT4L, SPRYD3, CPLX2, H1-10, SLC26A2, SPRY3, UBA7, PRICKLE1, COQ6, ZNF483, SLC66A3, GJB6, LOC645513, CKAP2L, BUB1B, NPDC1, DDHD2, FAM86B2, EGLN3, FADS2, MIR1914,
CABYR, AASDH, POP5, ARRDC1, DNAH6, CARMIL3, SNORD59A, EMC4, GEM, ENAH, SNORA71C, KASH5, ACAD9, AIG1, CHIC1, MIR4322, KCNT1, INPP4B, SLC12A8, TMEM256, ADAMTSL5, AK1, MAGI3, ATOH8, GCH1,
ZNRF1, CCNB2, ODAD4, CAVIN1, GLYR1, TTLL9, UBE2QL1, EPHA4, LAPTM4B, TEN1-CDK3, ZNF285, SLC8A2, DCBLD2, GRIN1, SIX5, KMT5C, HDGFL2, LOC100506688, FAM185A, TBC1D24, MIR29B1, CITED4, SPATA32, RABEP2, RNPS1,
PCDHGC4, NT5M, MICAL2, DPH6, FRS3, STYXL1, LRRC4, PSMD1, CNPY2, ISLR2, FBLL1, ADSS1, SH3PXD2A, MIR196B, FDX2, ZNF876P, APOO, MIR4492, MMAB, DPH5, SCN8A, DNAAF8, TMEM97, WDR81, PTGER3,
AIMP2, FAM161A, PRDM5, TUBA1C, MNS1, MOCS1, TXNRD3, TMEM53, TLR3, SNORD74, DDX54, TAF2, UBE2C, ANAPC2, MIR4777, HTRA1, PPM1L, MOCOS, TLL2, FAM201A, TRNP1, PTCH2, AURKB, UBC, ZNF488,
MFF, EXPH5, LOC100128714, PEG10, CIMIP6, UBXN10, ANKRD6, KCNN3, CNPY1, GPAT3, EPOP, RAB37, SNRNP40, SCLY, SIRT3, SMYD5, SDHAF4, MIR210, CCNF, SLF1, MTX1, TONSL, STARD9, MX1, FMN1,
SEPTIN7P9, NUP85, H2BC8, NDUFAF1, LZTR1, EEF1AKMT3, ADH5, BCL2L15, GET1, EPB41L5, NRAS, RLN2, CEP131, TSACC, PEA15, ALDH1B1, PPIL2, GNG11, FAH, SLC25A29, RADX, ERCC3, ECE2, CSTF2, MID2,
DRAXIN, TM9SF1, RRP7A, MCTP1, ATP5MK, ECI1, ZNF584, FAM120A2P, ITIH5, RABL3, CABLES1, ZNF446, SPAG5, ANXA2, ZDHHC14, FASN, PRXL2A, ZNF850, HFE, PCDHGA10, CENPA, TIRAP, CXorf58, LOC339874, FAM86C2P,
SEMA3F, ARMC7, SAT2, CEACAM21, AP3S1, SYDE1, SLFNL1, SRP54, ZNF670-ZNF695, ZNF32, CDCA7, RGMA, MRPL10, CALY, CC2D2A, ALPL, POC1A, TSPAN9, XRCC3, DYNLRB2, LGALS9C, EMILIN2, AK8, TRAPPC4, DSCC1,
SEMA6A, LRP11, MAP3K6, PRKD2, CNTFR, KLHL2, HMG20B, LRFN3, SGSH, SPATA7, MRPS27, TBXA2R, EIF1B, SPINT1, NUDCD2, PTK7, SOWAHC, COX5B, CYGB, AMOT, RNU4ATAC, CHD9, JUP, ATP8B3, RXYLT1,
SNORA10, KANK3, ARHGEF11, TTPAL, PAAF1, RPA1, RAB4B, EIF4EBP3, LPGAT1, HTRA2, SNX20, TFPT, RPL27, IFT56, ANKRD31, OSER1, LOC100506368, MIR4707, LRWD1, MATN3, TLCD3A, CYBRD1, BANF1, ANO10, ADGRV1,
CIRSR, SUMO3, FAM76A, GZMK, MIR4710, RHOD, ARHGAP22, VMAC, IGSF9, LRFN5, ZNF230, TXN, MLC1, EZH2, TMEM256-PLSCR3, SLC10A7, SLC29A2, AMBRA1, TBATA, RAD54L, CD4, SNORD49A, FAM124A, LRRC2, ABCG2,
ALS2CL, CCDC122, LOC284798, CHST3, SYVN1, TNRC18, SLC25A5-AS1, CHLSN, GDF1, WNT9B, PARD3B, MIR9-2, RFX4, MAPK15, NECTIN2, CDKL5, IL15, MIB2, SPATA2, TYRO3, VWA5A, FGF8, WFDC3, SCAND3, TNFRSF10B,
RRM1, TCIRG1, CLSTN3, DNAJC9-AS1, MAK, CITED1, HS3ST1, ECI2, VKORC1, SECTM1, ZNF503, OSBPL5, C17orf75, LOC100505666, SLC38A3, F2RL3, CALB2, GEMIN8, SLF2, MAPK8IP1, ZNF681, SLC26A4, REEP2, VWA3B, ZNF491,
PPFIBP1, COPRS, SH3RF2, HDHD3, PRELID3A, ACHE, IL6, PMM2, ELOVL3, SLC22A17, FAM47E-STBD1, NKX6-1, FBXL19-AS1, ZNF582, LAMA3, SNRPD2, HDAC6, ACAD10, DHDH, ANKRD19P, TEPSIN, TIGD6, TMEM120A, PLEKHO2, PKN3,
JAML, LOC100506469, LRRN2, NUDT16, FERMT3, STK32C, ZCCHC4, WNT5B, VSTM4, TRMT2A, CCR4, MEOX1, LRRC14, SLITRK3, RRP8, ZNF225, STXBP5L, SLC19A1, NKX2-3, CTDSPL2, DLX1, FSD1L, NHSL2, SNHG11, RIC1,
H1-10-AS1, ZBTB8B, NIPAL1, SLC39A9, HEBP1, MIR545, CXCL2, HCN2, CENPO, UQCRC2, ZFYVE21, ABCB7, ZNF7, EIF5B, TYK2, PHLDA1, NT5C3B, LSM12, B3GAT1, DGAT2, IGSF8, GFER, VPS25, NACAD, FAM86DP,
DPY19L2, VAV2, ZNF629, INO80E, TSPAN5, SNORD83B, GOLGA2, PHKG2, HNRNPUL1, ASAP2, RNPEP, PMS1, FRMPD1, PCCB, PVRIG, CDS1, KCNQ1OT1, SUMF2, NXNL2, HSCB, FAM86C1P, CENPBD1P, SLC37A2, MCM2, TMEM143,
MCRS1, DLX5, MPHOSPH10, GOLT1A, RAB24, SEC14L5, RAB3C, GPAM, DHRS4L1, RPS25, CH25H, IFITM2, TMEM109, AK4, CCNB1, YJU2, PGF, DONSON, RIMKLA, ABCA3, GMEB1, INTS5, FAM151B, CHGB, LRP12,
SNORD42A, POLE4, STEAP1, SRCIN1, ITPR1, SLC2A4, KLF15, ZNF503-AS2, MECOM, PIGW, GLCE, SELENOV, CCDC25, MIR586, SDF4, HOXD1, DUSP23, CRTAP, WDR38, FCF1, GAS2L3, TOMM40, MRTFB, ZNF793, DNAJC14,
PPP1R42, ZNF518B, GAA, MCM4, ADCK1, FBXL6, TLCD3B, CABLES2, DNAAF4-CCPG1, IFT70A, DHRS4, MRPL55, EEF2, FAHD2B, RAB5IF, GABPA, PER2, ALG1, AP3B2, TICRR, CA13, PEX11G, HAND1, RNF25, LIPT2,
TESK1, IGF2BP2, C8orf33, RGS17, RHOB, PLEKHH3, UACA, ANKRD35, GBF1, MYO19, IL12A, ST13, TCP11, MZB1, CALHM2, UBXN8, C2CD2, DHFR, NBPF3, PTGES2, ZNF609, TMEM67, ZNF239, POPDC1, GPRC5C,
HCST, SLC22A23, AKAP7, CACNA2D2, SHISAL1, TMEM63C, CDK5RAP3, SBDS, MVB12A, ASNSD1, OXR1, RAB4B-EGLN2, ASAP3, CCDC169, LARS2, CLN3, COMMD4, PPP1R3C, PIGS, ZNF222, WDR25, ZNF471, PCBD1, RASGEF1C, ESYT3,
CNTROB, CYB5R2, TLR2, CREG1, PSRC1, MTMR2, IFRD1, TMEM169, CEP170B, C3orf80, ZNF655, NUP37, IFT81, SNORD4B, HYCC1, MIR34B, IRAK2, TMEM50B, GPER1, TAF13, SLC44A1, PRPF31, MESP1, MCM3, GPR161,
TCN2, HPCAL4, ATG4A, STRIP2, ZFP2, TSFM, CD302, PLAAT5, NAPRT, ZNF331, CCDC180, WNT7B, PSMD13, DNAAF3, PKP2, CCDC92, NXT2, TMEM132E, NEO1, STK33, LMCD1, ANXA4, RFC2, ZNF345, IFT52,
RAB3A, NUDT15, MDH2, OR1F2P, KCNA1, RERG, TENT5B, HK3, TIMM29, APOBEC2, AKAIN1, WDR54, MRPL12, MIR3150A, SLC35G2, ADPRM, SLC22A4, XRN2, RPS6KL1, UBR7, TEAD3, CCDC144CP, PCDH10, GJA4, OLIG1,
SNORD97, CENPS-CORT, USP2, SDC3, PRXL2C, SIRAL1, PROM1, RIIAD1, CDKN2B-AS1, MTFR2, TESK2, TAF6L, HTR5A, GOLT1B, DGLUCY, PRPF4, POLR3D, ERCC1, HHIP, RXRA, LOC100506178, ZNF619, ICA1L, SLC52A2, TPGS2,
C3orf52, MAB21L1, PIM2, SNORA13, THAP5, PTK2, ELFN2, DCAF13, ALKBH1, BATF3, WDR41, KCNJ2, CENPM, TRAIP, ZNF785, ENKD1, SPACA9, SUPT20H, GADL1, KL, MIR210HG, FUT8, AGO4, SLC35G6, ZFP69B,
PLCB1, P2RX5, SH3BGRL2, SHARPIN, KMO, SCRN2, SLC25A10, GBX1, CD276, EPHB6, IRF6, WBP2NL, TMEM132A, SNX21, MINDY4, FSBP, ATG9A, C1QTNF1, TMEM86A, ZDHHC1, IFI44, RRM2, MIR103A2, FHIP1A, TRIM61,
C11orf65, MCF2L2, LDAF1, NPBWR1, SLC2A12, WHRN, BSN-DT, LOC728392, ZBED8, NEK10, SNORD105, ALDH3A2, GAREM2, METTL27, RPS6KA2, HECTD4, NLRX1, CFH, RPL36A-HNRNPH2, NOXA1, BOLL, MARCKS, YWHAH-AS1, DIAPH3, SMO,
GALR1, DOCK3, DUOXA2, EFNB2, BACC1, ZNF286A, PEBP1, MIPEP, INAFM1, PCTP, SMIM5, GK, KPNA2, GLI4, NCKIPSD, TEAD2, GAS5, UBL5, SPRY4, XRCC2, DOCK8, TTC28, MAP3K11, ST8SIA6, S100A9,
CENPS, KATNB1, F3, EVI5L, ENTREP3, LRP4, DTX3, LYN, KIF23, SLC33A2, PTGER2, GINS2, SASS6, LINC00475, INSR, RINL, CHRNA5, PARD6A, DRC2, PRELID2, C21orf58, ISM2, LINC00239, ADAM8, CLTCL1,
SNORA7B, KCNK12, SGO1, IL27RA, LINC00336, TMEFF2, CLDN23, ZNF433, AGPAT5, FBXO47, KAT14, CLDN12, MIR34C, CDH23, ZBED4, TMEM71, EXD2, ZSCAN20, AOX1, ANO8, NUDT16L1, HMGXB3, UROD, SLC35D3, MTUS1,
MIR2276, PNMA2, RPAP1, ZNF284, HIGD2A, NKX3-1, PAPSS2, TP53BP2, ANAPC15, TSC2, LINC01465, STUM, LINC01599, RSAD2, PRDX5, RPRML, TLCD2, LRRC49, BLM, ARHGAP5, TRIM36, NCOA7, DOK4, NUDT12, DPY19L4,
RFXANK, SGTA, MPC1, STX12, PYGL, SLC29A3, EXTL3, SCARNA16, ERAL1, ASB8, RSPH4A, ZNF599, VSIG10, ACTN2, ROR2, JAZF1-AS1, TOP2A, LOC100335030, ZNF415, MIR1279, DCBLD1, SEPTIN9, YEATS4, HOXC4, GPRASP2,
SGSM1, DPYSL4, LACTB, DHTKD1, GABARAPL1, QPCT, RAET1E, MYCL, MRE11, GPR63, SSR2, FAM156A, RASAL1, PCDH12, RPL23AP53, RECQL4, STON1, RAB13, PLXNA3, C5orf34, GNAZ, GJD3, PAH, SEZ6L2, SNHG29,
ERG28, LAMTOR5, NTNG1, GAS1, PLEKHG6, ALG12, ZNF436, SCN5A, HFM1, KCNJ11, GALNT3, DOC2A, TMEM205, PIAS3, JCAD, PCBP4, NAP1L5, POP7, UTP11, B3GNT4, ZC3H12C, PPME1, LINC00324, STX3, ZFAND2A,
MRTO4, FABP5, KIAA0586, RGS1, CYP26B1, CDKN1C, ACOT8, ZNF530, PIK3R3, ENPP1, NKRF, SMC1B, ZNF343, SHISA2, ARMC6, RNF44, GRHL1, TMEM59, C1QL4, PFN4, SPDL1, CCDC127, CDC14B, CFAP70, GAN,
SRP68, MMRN1, SHB, ARL5C, FOXD1, GON7, PROSER3, TP53BP1, ZNF420, DHRS4L2, PYCR2, TLE1, FUZ, PAXBP1-AS1, SLC4A1AP, C1orf53, UBE2D3, CHMP1B, CORO2B, LOC148709, KLRD1, FAM86EP, CHAC1, HMGA2, NXN,
ATP1B2, CACNA1H, CIAO2B, GLB1L2, SWAP70, TFIP11, CEP89, VMA21, FKBP14, RRN3P2, WNT3A, APLN, ZNF391, COA8, CTH, CHCHD10, DRAM1, VWA5B2, NSUN5, ZNF707, PPP2R3A, SPRN, ANKS3, GNAL, CCNI2,
MMACHC, PON2, GMDS, RHOT2, FDXR, RGS2, NIPSNAP3B, MIDN, DXO, LOC643387, COMMD1, FAM171A1, TUFM, ID1, SNORA17A, ANGPTL2, AREL1, RDM1, LOC286437, RASD1, EXD3, EMX2OS, LOC100130298, MAN2C1, DNAJB9,
UBE2J1, RRAGD, LINC00515, MIR1292, SFXN2, KRT1, PRSS22, ZBTB21, ZNF721, APOBR, NDUFA1, TPMT, HIBADH, CIP2A, SLC22A13, FBXO41, TUBBP5, TNS2, CREB3L2, DPEP2, TMEM130, PPARA, CD300LD, SFR1, METTL23,
DEK, ANKRD26, ACYP2, ZNF274, MAP6, FKBP11, ARHGAP33, MIR4479, LGALS8-AS1, ERCC2, CHRNB4, PPP1R9B, PIH1D1, ALG3, RUSC1-AS1, MAD2L2, MNMIP1, MIR148A, PLD1, ABCA1, HPX, MLNR, CTNNBIP1, INTS4, HARBI1,
GALM, CNPPD1, FIG4, VPS35L, TSPAN7, DOCK7, PIGY, PEAK1, CHST10, CPLANE2, CD7, RASGRP4, SENP2, TRNT1, LRRC3, CCDC149, AMER1, SLC2A6, DUSP19, ABCG4, STAP1, STK11IP, THOC5, RBMS3, TTLL13,
MEX3D, RIBC2, BICD1, MED29, VPS37C, APLP1, WNK3, KANK1, GSTM3, FCSK, ATAD3B, VPS33B, CCDC184, CPED1, MTIF2, NF1, CYB5B, ANKRD50, PTDSS2, STX2, GSTT1, LOC554206, GPRC5B, H2AC8, PTPRA,
EMC8, CPPED1, CPT1C, SLC39A14, POLQ, MIR199B, FBXL18, PLA2G4C, RSPH1, ZXDB, SAMD8, PTGDS, TRPC3, TMEM216, PRSS57, DNAJC17, SNORD86, GMFG, EXOSC9, ETV7, FZD9, CCDC62, MEF2A, TMED9, LINC02877,
DNAI2, ACADS, CKS2, LGR5, MYCNOS, SEMA4F, FOXI3, MRPS11, JAM3, FOXRED1, LRP1, LZIC, LPCAT4, GYS1, PARK7, ENHO, WRAP73, MIR3148, RBFOX2, HDDC3, HSF5, DNTTIP1, DNAJC4, SLC1A5, MIR3150B,
RPS28, SPG7, MGAT5B, CSTPP1, CORIN, ISOC2, PIK3R2, ATAD5, FAM131B, DPY30, SPRYD7, DNAJC30, PAICS, ZNF319, BOLA1, EMC7, LIN7B, BSX, DCTPP1, MMUT, ATG13, ACTR3C, CHRAC1, TTC22, ANKRD37,
FLJ42351, KIAA0319, ETNK2, EFCAB6, PRMT5, EEIG2, SOBP, C4orf46, SLC43A2, PPP1R14C, TMPRSS13, LRRC10B, MCIDAS, PDE7B, EGOT, DAPP1, PIMREG, PHYKPL, ADRA2A, CEP97, GTF2F1, NHLRC1, MIR4787, YEATS2, WDR45,
IFT27, MICAL3, LOC100270746, BOLA3, RSL1D1, ART5, PTCD3, CIMAP3, MIS12, ZNF527, PLXNA2, FBXO48, USP40, DGKI, ARMH1, GZMH, CCDC83, CCDC39, MIR600, BAIAP2, NBR2, FLVCR2, ZNF620, DFFB, EFCAB10,
GSN, MARCHF4, MPND, LRRC70, PRTG, RAB40B, DUSP3, CARF, ESRP1, LIMK1, MRRF, PLBD2, ZNF81, COX10, WASHC2A, RASL10A, MIR365A, MRPS24, TAX1BP3, RFX5, TK1, ARHGEF3, TDRD10, PTCD2, FAM184B,
TGM6, PKMYT1, SNORA33, FAM53A, RHBG, TCTN2, SLC67A2, PRKCSH, TYMSOS, SERF2, IL17RD, HSPA6, KCNJ5, HYI, MYADM, UROS, ACOT12, LTBP3, FGF18, CMTM8, GCA, NMNAT2, MIR22HG, PECR, CEP55,
FTH1, BEAN1, MT1X, BLTP3A, SCCPDH, ARHGEF16, TSLIG1, MIR648, DIXDC1, RUSC2, HACD1, STIL, MXD1, CLDN11, MRPL21, LOC339529, DACT3, QTRT1, SPN, LONRF1, RNU6ATAC, ITGB3, ST3GAL3, BCAS3, CPNE8,
FAM234A, IFT57, DLG2, SNORD45B, INCA1, CALM3, SUOX, MIR599, C6orf52, WWC2, CADM4, DOK1, ARMCX3, CIT, GBP1P1, SLC35E3, PHC1, TICAM2, CDKN2A, ARL2BP, CTXN1, PTRH1, ELP5, TFAP4, RFX8,
PEX7, ZFP69, RXRG, BAG5, FNDC11, CDKN3, SRP72, HES4, SCRN3, MSANTD3, ATP5MC1, PTGR2, ANKRD36, GPS1, ABHD17C, RPL27A, GATB, ITGA2, ZFAS1, MAP4K1, NUDT18, SMAD1, PDIA5, STK32B, DSN1,
PCK2, KCNH1, SLC40A1, WNT3, ZFP14, CPOX, KIF22, TIAM1, INPP5B, NNAT, EPAS1, PSMA3, C1orf122, KRT19, MATCAP1, MEF2B, PLPP1, GUCY2D, CTNNA1, GRM8, FGFR4, JMJD6, COL4A4, MVK, BAIAP3,
UQCR10, CYTH2, PALD1, SEC61A2, CFAP90, ILDR2, ZDHHC23, COL12A1, ZMYND15, CDK10, DOCK8-AS1, RBM48, TOMM22, COA4, CSPP1, FJX1, LOC100506136, PROK2, SLC44A3, MBOAT1, PLEKHO1, CARD10, DYRK3, GNB4, PLEKHG1,
ZNF16, ARMC9, ITGA9, DYNLT2, ATG4D, NXT1, IFTAP, FANCG, DYNLT5, EXO1, SYNC, VTRNA1-3, ALDH5A1, NQO1, NPPC, ZPBP, EFCAB7, ZNF667, WFS1, SYNJ1, WDR3, HIKESHI, TBX20, DNM3, CDC25C,
LYAR, NGDN, CTDSPL, BRCA1, MSS51, C1orf21, TMEM106A, FKTN, CMTM3, ZC3H12A, PCSK1N, CAPN15, ZNF561, PDGFRB, RANBP1, MCTP2, CLIP1, CELSR3, FRY, CLDND2, GPR137B, CYP26A1, SLC39A3, B3GALNT2, LOC100131655,
PRMT2IP, RBM18, ZFP62, LINC00304, TUBE1, TADA2A, TTLL7, GMPR, TMEM214, GGN, ZNF165, MIR124-3, RECQL, RDH13, MAF1, LINC02381, DIPK1B, PRKACB, GHDC, NDUFS3, LOC648987, ZNF778, EIF4EBP1, TBC1D16, ZNF18

Set: H3K4me1_CD8 Naive Primary Cells
